Organism: Homo sapiens
Source: Probes & Drugs

Targets (7):
- CTSB (cathepsin B): covalent
- GRIN1 (glutamate ionotropic receptor NMDA type subunit 1): biochemical pActivity 4.68
- HCAR2 (hydroxycarboxylic acid receptor 2): biochemical pActivity 6.89
- KEAP1 (kelch like ECH associated protein 1): cellular pActivity 5.29
- NFE2L2 (NFE2 like bZIP transcription factor 2): cellular pActivity 5.2
- NLRP3 (NLR family pyrin domain containing 3): covalent
- RELA (RELA proto-oncogene, NF-kB subunit): binding agent, inhibitor

Compound: DIMETHYL FUMARATE
